BIOCARTA_BARR_MAPK_PATHWAY
Homo sapiens, MSigDB 2026.2.Hs, BioCarta pathways

Role of b-arrestins in the activation and targeting of MAP kinases. The binding of -arrestins to agonist-occupied GPCRs triggers the assembly of a MAP kinase activation complex using -arrestin as a scaffold, with subsequent activation of a -arrestin-bound pool of ERK1/2. The receptor-arrestinERK complexes are localized to endosomal vesicles, and their formation does not result in nuclear translocation of activated ERK1/2 or stimulation of cell proliferation. The function of -arrestin-bound ERK1/2 is presently unknown. Activation of ERK1/2 by -arrestin scaffolds may favor the phosphorylation of plasma membrane, cytosolic, or cytoskeletal ERK1/2 substrates, or it may lead to transcriptional activation through the ERK-dependent activation of other kinases. The model depicts -arrestin scaffolding of the ERK1/2 MAP kinase cascade, based upon data obtained with the protease-activated PAR2 and angiotensin AT1a receptors. A similar mechanism has been proposed for regulation of the JNK3 MAP kinase cascade by AT1a receptors.

Members (14):
- ADCY1 (adenylate cyclase 1)
- ARRB1 (arrestin beta 1)
- DNM1 (dynamin 1)
- GNAS (GNAS complex locus)
- GRK2 (G protein-coupled receptor kinase 2)
- KCNA1 (potassium voltage-gated channel subfamily A member 1)
- KCNA2 (potassium voltage-gated channel subfamily A member 2)
- KCNA3 (potassium voltage-gated channel subfamily A member 3)
- MAP2K1 (mitogen-activated protein kinase kinase 1)
- MAP2K2 (mitogen-activated protein kinase kinase 2)
- MAPK1 (mitogen-activated protein kinase 1)
- MAPK3 (mitogen-activated protein kinase 3)
- PLCB1 (phospholipase C beta 1)
- RAF1 (Raf-1 proto-oncogene, serine/threonine kinase)
